ketamine
Homo sapiens, Harmonizome dataset GeneRIF Biological Term Annotations

A member of the class of cyclohexanones in which one of the hydrogens at position 2 is substituted by a 2-chlorophenyl group, while the other is substituted by a methylamino group. (Chemical Entities of Biological Interest Ontology, CHEBI_6121)

Set type: biological term
Association: gene-biological term associations from literature-supported statements describing functions of genes
Measurement: association by literature curation

Genes (8):
- BDNF (brain derived neurotrophic factor)
- IL6 (interleukin 6)
- MAPK14 (mitogen-activated protein kinase 14)
- CYP2B6 (cytochrome P450 family 2 subfamily B member 6)
- DRD2 (dopamine receptor D2)
- CXCL8 (C-X-C motif chemokine ligand 8)
- ITGAM (integrin subunit alpha M)
- FCGR3A (Fc gamma receptor IIIa)
